Gene set: Acetylcysteine
Species: Homo sapiens
Database: Harmonizome dataset CTD Gene-Chemical Interactions
Link: http://ctdbase.org/detail.go?type=chem&acc=D000111
Set type: chemical
Association: gene-chemical associations by manual literature curation
Measurement: association by literature curation

Genes (316):
ABCC1, ABCC3, ABL1, ACHE, ACTA2, ADIPOQ, ADIPOR2, AGT, AHR, AIFM1, AKR1C3, AKT1, ALAD, ALB, ALDH2, ALK, ANGPT1, AOC1, APAF1, APEX1, APP, AR, ARNT, ATF2, ATF4,
ATF6, ATG12, ATG5, ATM, ATP1A1, ATP2A2, ATXN1, B2M, BACH1, BAD, BAK1, BAX, BCL2, BCL2L1, BCL2L11, BDNF, BECN1, BID, BIRC2, BIRC3, BIRC5, BNIP3, CAPN1, CAPN2, CASP1,
CASP10, CASP12, CASP14, CASP2, CASP3, CASP4, CASP6, CASP7, CASP8, CASP9, CAT, CAV1, CCL11, CCL2, CCL5, CCN1, CCN2, CCNA1, CCND1, CD14, CD86, CDH1, CDH2, CDKN1A, CDKN1B,
CFLAR, CFTR, CHEK1, CHEK2, CHUK, CKB, CKM, CLDN4, CNTF, COL18A1, COL1A1, CREB1, CRYAB, CSF2, CTNNB1, CXCL1, CXCL2, CXCL8, CYBA, CYBB, CYCS, CYP1A1, CYP1A2, CYP2E1, CYP3A4,
DDIT3, DDIT4, DIO2, DIO3, DUSP1, DUT, E2F1, EDN1, EGF, EGFR, EIF2A, EIF2AK3, EIF2S1, EIF4EBP1, ENDOG, EP300, ERN1, FAS, FASLG, FGF2, FGF21, FHIT, FLT1, FN1, FOS,
FOXO1, FOXO3, FXN, FYN, G6PD, GADD45G, GAP43, GAPDH, GCLC, GCLM, GGT1, GLP1R, GLRX, GPT, GRM2, GRM3, GRM5, GSK3B, GSR, GSTA4, H2AX, HAX1, HGF, HIF1A, HMOX1,
HRAS, HSBP1, HSF1, HSP90B1, HSPA1A, HSPA1B, HSPA5, HSPB1, ICAM1, IER3, IFNG, IGF1R, IKBKB, IL10, IL12A, IL12B, IL17A, IL1A, IL1B, IL22, IL24, IL5, IL6, INS, INSR,
IREB2, IRF1, JAK1, JAK2, JUN, KDR, KEAP1, KL, KRAS, KRT8, LDHA, LDHB, LHB, MAP1LC3B, MAP2K1, MAP2K2, MAP2K3, MAP2K4, MAP2K6, MAP3K5, MAPK1, MAPK10, MAPK14, MAPK3, MAPK8,
MAPK9, MAPKAPK2, MCL1, MGMT, MMP1, MMP2, MMP7, MMP9, MPO, MSTN, MTOR, MUC5AC, MYC, NBN, NCF1, NCF2, NCF4, NDUFB6, NDUFS7, NFE2L2, NFKB1, NFKB2, NFKBIA, NFKBIB, NGF,
NOS2, NOS3, NOX4, NPM1, NQO1, NTRK1, OLR1, P2RX2, PARK7, PARP1, PDCD4, PDGFB, PDK1, PGD, PKM, PLAU, PLD1, PLD2, PON2, PPARG, PPARGC1A, PPP2CA, PPP2R1B, PPP5C, PRKAA1,
PRKAA2, PRKCD, PRKCE, PRKN, PTEN, PTGS2, PTK2, PTK2B, RAB24, RAC1, RAF1, RB1, REL, RELA, RELB, REN, RPS6KB1, SELE, SERPINH1, SLC1A1, SLC1A2, SLC22A4, SLC22A6, SLC22A8, SLC25A20,
SLC7A11, SMC1A, SNCA, SOD1, SOD2, SP1, SPHK1, SPP1, SQSTM1, SRC, STAT1, STAT3, TALDO1, TERT, TFRC, TGFB1, TGFBR1, TGFBR2, TGM1, TGM2, TH, TLR4, TNF, TNFRSF10A, TNFRSF10B,
TNFRSF1A, TNFSF10, TP53, TRAF2, TRIM28, TSC2, TSHB, TXN, TYMP, UCP2, VCAM1, VDAC1, VEGFA, XBP1, XDH, XIAP
